Machado-Joseph disease
Xenopus laevis, Alliance of Genome Resources disease annotations

An autosomal dominant cerebellar ataxia that is characterized by slow degeneration of the hindbrain and has material basis in expansion of CAG triplet repeats (glutamine) in the ATXN3 gene.

Identifier: DOID:1440
Synonyms: autosomal dominant striatonigral degeneration; Azorean ataxia; Azorean disease; Azorean Neurologic Disease; Joseph Azorean Disease; Joseph Disease
Parent terms: is a autosomal dominant cerebellar ataxia
Evidence codes: IEA electronic annotation

Associated genes (3):
- atxn3.L (ataxin 3 L homeolog): implicated via orthology, IEA based on ATXN3 (Hsa)
- becn1.L (beclin 1, autophagy related L homeolog): marker via orthology, IEA based on BECN1 (Hsa)
- atxn3.S (ataxin 3 S homeolog): implicated via orthology, IEA based on ATXN3 (Hsa)
